Organism: Homo sapiens
Source: Probes & Drugs

Targets (5):
- ABCB11 (ATP binding cassette subfamily B member 11): cellular pActivity 5.0
- ADORA3 (adenosine A3 receptor): biochemical pActivity 5.29
- FKBP1A (FKBP prolyl isomerase 1A): inhibitor, potentiator; biochemical pActivity 8.22; drug target
- MTOR (mechanistic target of rapamycin kinase): potentiator
- PPP3CA (protein phosphatase 3 catalytic subunit alpha): inhibitor

Compound: PIMECROLIMUS
